# combined oxidative phosphorylation deficiency 14

Organism: Mus musculus
Source: Alliance of Genome Resources disease annotations
Evidence codes: IEA electronic annotation

A combined oxidative phosphorylation deficiency characterized by neonatal onset of global developmental delay, refractory seizures, and lactic acidosis that has material basis in homozygous or compound heterozygous mutation in the FARS2 gene on chromosome 6p25.1.

Associated genes (1):
- Fars2 (phenylalanine-tRNA synthetase 2, mitochondrial): implicated via orthology, IEA based on FARS2 (Hsa)

Identifier: DOID:0111477
Synonyms: COMBINED OXIDATIVE PHOSPHORYLATION DEFECT TYPE 14; COXPD14
Parent terms: is a autosomal recessive disease; is a combined oxidative phosphorylation deficiency
